Gene set: Split hand split foot malformation autosomal recessive
Species: Homo sapiens
Database: Enrichr library Rare Diseases AutoRIF ARCHS4 Predictions
Set type: genes associated with a disease
Resource: https://amp.pharm.mssm.edu/geneshot/

Genes (200):
CAMTA1, INA, NRXN3, SLC9A6, JAKMIP2, KIF3C, OAZ2, HSDL1, ZNF462, JPT1, MAPK10, DLGAP1, MAP2, OLFM1, ZC4H2, EPHA5, GAL3ST3, HDAC2, GAD2, ADAM23, STMN1, SOX11, ATP6V0E2, RBFOX2, CRMP1,
NREP, C18orf32, MAGED4B, WASF1, C14orf132, BTF3L4, KLHL7, KIFAP3, COX16, H3-3A, FEZ1, GNG2, ZC2HC1A, REEP1, HSF2, NECTIN1, USP11, PNMA2, DPYSL4, UQCR10, NDRG4, SMIM18, GAD1, EIF1B, PGAP1,
WSB1, TSPAN7, MPP2, CAMKV, FOXG1, SERINC1, ITFG1, PNMA8A, NGRN, ARL3, GSTA4, RTN1, GRIA2, PAFAH1B3, RTN3, CLIP3, BLCAP, NAP1L3, SLC16A14, HAS3, DLX5, MAGEL2, SVOP, SYT1, FXYD6,
KIF5A, APBA1, PJA1, MLLT11, SULT4A1, COX7A2, CXADR, SNRPN, ATL1, B4GAT1, TERF2IP, TCF4, ATP6V1G2, TUBB2A, MAST1, SNRPF, RAB2A, ZNF300, NOS1AP, DSG3, ATP6V1F, SVBP, BEX4, PFN2, ACTL6B,
DLX1, PNMA1, DSC3, GDAP1, FAM241B, SNAP91, LDOC1, KLC1, APBB1, TSC22D1, ELOVL4, PCSK1N, TMA7, ST8SIA5, NDUFB4, HPCAL4, SLITRK1, PIANP, TRO, STXBP1, ENO2, ZNF804B, NLGN3, RAB3A, FAM110B,
SLC6A1, YWHAQ, CLASP2, ATCAY, MOAP1, ATP6V0A1, ARMH4, COXFA4, TUBB3, TOLLIP, ATP5MJ, NSG1, SSBP2, PLD3, SEC61A2, DLX6, ATAT1, NAPB, TUBB2BP1, FNBP1L, PKIA, TAGLN3, PAK5, VSTM2A, LY6H,
BRINP2, GABRA2, DPYSL5, JPH4, GNG3, RUFY3, TCEAL7, SLC32A1, PRRT2, AMPH, CCNJ, MSMP, RUSC2, RP11-17M15.2, TMEM35A, PPP2R1A, IP6K2, KIF3A, DYNC1I2, GALNT17, KCNQ2, FAM131B, NOL4, SP9, RCAN2,
BEX1, RBX1, PTPN5, ZNF821, PDZRN4, BMERB1, DLX2, MACROH2A2, PCDHB2, CTNNA2, RCN2, GABARAPL2, MRFAP1L1, WDR47, BEX3, TMEM59L, TMSB15A, SYT11, TUBA1A, PLPPR2, REEP2, MPPED1, CADM1, RUFY2, TUBB2B
